Organism: Saccharomyces cerevisiae S288C
Source: Gene Ontology annotations
Aspect: biological process
Evidence codes: IBA biological aspect of ancestor; IC inferred by curator; IEA electronic annotation; IMP mutant phenotype; RCA reviewed computational analysis

Genes annotated directly (7):
- GND2 (phosphogluconate dehydrogenase (decarboxylating) GND2): involved in, IMP PMID:1328471; IBA; IEA; RCA
- GND1 (phosphogluconate dehydrogenase (decarboxylating) GND1): involved in, IMP PMID:1328471; IBA; IEA; RCA
- SOL4 (6-phosphogluconolactonase SOL4): involved in, IC PMID:15454531; IBA; RCA
- SOL1 (Sol1p): involved in, IBA
- ZWF1 (glucose-6-phosphate dehydrogenase): involved in, IMP PMID:7045591; IMP PMID:8299150; IBA; RCA
- SOL3 (6-phosphogluconolactonase SOL3): involved in, IC PMID:15454531; IBA; RCA
- SOL2 (Sol2p): involved in, IBA

GO term: pentose-phosphate shunt, oxidative branch
The branch of the pentose-phosphate shunt which involves the oxidation of glucose 6-P and produces ribulose 5-P, reduced NADP+ and carbon dioxide (CO2).
Identifier: GO:0009051
Synonyms: oxidative branch, pentose pathway; oxidative pentose phosphate pathway; pentose phosphate pathway, oxidative branch; pentose phosphate shunt, oxidative branch; pentose-phosphate pathway, oxidative branch
Parent terms: is a NADPH regeneration; is a carbohydrate derivative metabolic process; part of pentose-phosphate shunt
